steroid hormone mediated signaling pathway (GO:0043401)
Drosophila melanogaster, FlyEnrichr library GO Biological Process GeneRIF Predicted zscore

Set type: genes predicted for the term from their co-expression with genes already linked to it

Genes (86):
- Acf (ATP-dependent chromatin assembly factor large subunit)
- AP-1gamma (Adaptor Protein complex 1, gamma subunit)
- babo (baboon)
- bin3 (bicoid-interacting protein 3)
- Blm (Bloom syndrome helicase)
- Brca2 (BRCA2, DNA repair associated)
- btz (barentsz)
- Capr (Caprin)
- Cenp-C (Centromeric protein-C)
- Chd1 (Chromodomain-helicase-DNA-binding protein 1)
- chif (chiffon)
- cno (canoe)
- Crtc (CREB-regulated transcription coactivator)
- Csk (C-terminal Src kinase)
- CTCF (CTCF)
- DCP2 (Decapping protein 2)
- Dcr-1 (Dicer-1)
- dom (domino)
- dx (deltex)
- E(bx) (Enhancer of bithorax)
- east (enhanced adult sensory threshold)
- enok (enoki mushroom)
- fs(1)h (female sterile (1) homeotic)
- Fs(2)Ket (Female sterile (2) Ketel)
- g (garnet)
- G9a (G9a)
- Girdin (girdin)
- Gug (Grunge)
- Gyc76C (Guanylyl cyclase at 76C)
- H (Hairless)
- hang (hangover)
- hop (hopscotch)
- Jarid2 (Jumonji, AT rich interactive domain 2)
- kis (kismet)
- klar (klarsicht)
- kug (kugelei)
- larp (La related protein)
- mahe (maheshvara)
- mask (multiple ankyrin repeats single KH domain)
- mei-41 (meiotic 41)
- mld (molting defective)
- Mrtf (Myocardin-related transcription factor)
- msl-1 (male-specific lethal 1)
- msps (mini spindles)
- mus101 (mutagen-sensitive 101)
- Myc (Myc)
- nej (nejire)
- Nup153 (Nucleoporin 153kD)
- Nup358 (Nucleoporin 358kD)
- Nup98-96 (Nucleoporin 98-96kD)
- osa (osa)
- Pcl (Polycomblike)
- pds5 (precocious dissociation of sisters 5)
- PDZ-GEF (PDZ domain-containing guanine nucleotide exchange factor)
- Pld (Phospholipase D)
- Polr2A (RNA polymerase II subunit A)
- POSH (Plenty of SH3s)
- pps (protein partner of snf)
- Ranbp21 (Ranbp21)
- raptor (raptor)
- RhoGEF2 (Rho guanine nucleotide exchange factor 2)
- rictor (rapamycin-insensitive companion of Tor)
- rig (rigor mortis)
- rin (rasputin)
- Rme-8 (Receptor mediated endocytosis 8)
- rno (rhinoceros)
- Rok (Rho kinase)
- Scm (Sex comb on midleg)
- Sec16 (Secretory 16)
- Set8 (SET domain containing 8)
- shn (schnurri)
- Sik3 (Salt-inducible kinase 3)
- skd (skuld)
- sktl (skittles)
- slpr (slipper)
- Sos (Son of sevenless)
- spen (split ends)
- srl (spargel)
- ssp2 (short spindle 2)
- stx (stuxnet)
- Tlk (Tousled-like kinase)
- Ubr3 (Ubr3 ubiquitin ligase)
- wge (winged eye)
- woc (without children)
- wts (warts)
- yem (yemanuclein)
